Compound: PD230477
Species: Homo sapiens
Database: Probes & Drugs

Targets (10):
- ALDH1A1 (aldehyde dehydrogenase 1 family member A1): biochemical pActivity 4.4
- ALOX12 (arachidonate 12-lipoxygenase, 12S type): biochemical pActivity 4.8
- FTL (ferritin light chain): biochemical pActivity 4.55
- GAA (alpha glucosidase): biochemical pActivity 5.72
- HTT (huntingtin): biochemical pActivity 4.8
- KMT2A (lysine methyltransferase 2A): biochemical pActivity 4.85
- MAPT (microtubule associated protein tau): biochemical pActivity 4.9
- MEN1 (menin 1): biochemical pActivity 4.85
- NPSR1 (neuropeptide S receptor 1): biochemical pActivity 4.9
- RAD51 (RAD51 recombinase): biochemical pActivity 5.5
